Organism: Macaca mulatta
Source: Gene Ontology annotations
Aspect: cellular component
Evidence codes: IEA electronic annotation

Genes annotated directly: located in, IEA (4):
PICALM, CLU, NEFH, NEFM

GO term: neurofibrillary tangle
Intracellular mass of paired, helically wound protein filaments (also called PHF) lying in the cytoplasm of neuronal cell bodies and neuritic cell processes. Neurofibrillary tangles contain an abnormally phosphorylated form of a microtubule-associated protein, tau. The shape of these inclusions may resemble a flame or a star.
Identifier: GO:0097418
Parent terms: is a inclusion body
